GO term: anaphase-promoting complex-dependent catabolic process
Species: Candida parapsilosis CDC317
Database: Gene Ontology annotations
Description: The chemical reactions and pathways resulting in the breakdown of a protein or peptide by hydrolysis of its peptide bonds, initiated by the covalent attachment of ubiquitin, with ubiquitin-protein ligation catalyzed by the anaphase-promoting complex, and mediated by the proteasome.
Identifier: GO:0031145
Synonyms: anaphase-promoting complex-dependent proteasomal ubiquitin-dependent protein breakdown; anaphase-promoting complex-dependent proteasomal ubiquitin-dependent protein catabolic process; anaphase-promoting complex-dependent proteasomal ubiquitin-dependent protein catabolism; anaphase-promoting complex-dependent proteasomal ubiquitin-dependent protein degradation; APC-dependent proteasomal ubiquitin-dependent protein catabolic process; APC-dependent proteasomal ubiquitin-dependent protein catabolism
Parent terms: is a proteasome-mediated ubiquitin-dependent protein catabolic process
Aspect: biological process
Evidence codes: IEA electronic annotation

Genes annotated directly (3):
- CDH1 (Cdh1p): acts upstream of or within, IEA
- CPAR2_601390 (uncharacterized protein): acts upstream of or within, IEA
- CPAR2_802090 (uncharacterized protein): acts upstream of or within, IEA
